Gene set: VRK1
Species: Homo sapiens
Database: Harmonizome dataset Kinase Library Serine Threonine Kinome Atlas
Description: vaccinia related kinase 1. This gene encodes a member of the vaccinia-related kinase (VRK) family of serine/threonine protein kinases. This gene is widely expressed in human tissues and has increased expression in actively dividing cells, such as those in testis, thymus, fetal liver, and carcinomas. Its protein localizes to the nucleus and has been shown to promote the stability and nuclear accumulation of a transcriptionally active p53 molecule and, in vitro, to phosphorylate Thr18 of p53 and reduce p53 ubiquitination. This gene, therefore, may regulate cell proliferation. This protein also phosphorylates histone, casein, and the transcription factors ATF2 (activating transcription factor 2) and c-JUN. [provided by RefSeq, Jul 2008] (NCBI Entrez Gene Database, 7443)
Set type: kinase
Association: substrate-kinase associations from high-thorughput phosphoproteomics data
Measurement: protein phosphorylation by PSPA

Genes (100):
RAB2A, TUBB4B, TUBB4A, MTSS2, HUWE1, PGAM4, PGAM2, IDH2, IDH1, SACK1H, TNRC6B, NUP210L, TTN, TUBB6, RAB2B, ARPP21, ANKZF1, EPS8, TRA2B, SIRT7, SNAP23, SSTR5, PGAM1, TUBB8, MYO3A,
ARHGEF40, ZNF687, TOR1AIP1, AMOT, BLM, RPS7, SF3B1, FMOD, SEMA4C, MYH9, PHF12, FRK, TUBB2B, TUBB2A, KHDRBS1, HABP4, SHC1, AHNAK, PTEN, GIGYF2, SH3PXD2A, PRKCG, ILK, HNRNPA2B1, EIF4E,
TCOF1, MBTD1, RASGRP2, RAB5A, DRD3, CAMK2G, PRKDC, STK38L, TUBB, STON2, NUP98, PPP1R14A, PPP1R14B, DSP, SYT6, KCNA5, NHSL3, EIF4EBP1, RIF1, AFF4, PPIA, ITGB3, FGA, LRP2, VIL1,
SRRM2, EIF4EBP2, GIT1, CTTN, TP53, RAD51, STK38, ATP2A1, HSP90B1, AFF1, SPEN, LTB4R, RIGI, PFN1, HVCN1, LMNA, LIG4, PIP4K2A, PRKG1, TMPO, IFI16, DUT, LIMK2, LIMK1, MAD1L1
